polymeric immunoglobulin receptor activity
Macaca mulatta, Gene Ontology annotations

Combining with a J-chain-containing polymeric immunoglobulin of the IgA or IgM isotypes via the Fc region, and transmitting the signal from one side of the membrane to the other to initiate a change in cell activity.

Identifier: GO:0001792
Parent terms: is a immunoglobulin receptor activity
Aspect: molecular function
Evidence codes: IEA electronic annotation

Genes annotated directly (1):
- PIGR (polymeric immunoglobulin receptor): enables, IEA
